Transcription factor: Ubx (Ultrabithorax)
Organism: Drosophila melanogaster
Source: TFLink, small- and large-scale evidence

Targets (3400):
0670, 128up, 14-3-3epsilon, 14-3-3zeta, 140up, 18w, 18w-RA, 4E-T, 5PtaseI, a, a10, Abca3, Abcd3, abd-A, Abl, Abp1, abs, ACAT, Acbp2, AcCoAS, Acn, Acox57D-p, Acsl, Acsl-RA, ACSL1,
Act42A, Act5C, Actbeta, Actn, Actn3, Acyp, Ada, Adar, Adgf-A, Adgf-A2, Adk2, Adk3, Adsl, Adss, Aduk, Ae2, Afg3l2, AGO1, Agpat1, Agpat4, agt, AhcyL2, AIF, AIMP1, AIMP2,
Ak3, Ak6, Akap200, Akt, Aladin, AlaRS-m, Ald1, Aldh, Aldh-RA, Aldh7A1, Alg1, Alg11, Alg14, Alg2, Alg3, Alh, Alh-RI, Alhambra, Alp1, Alp12, alpha-catenin-related-RA, alpha-Catr, alpha-Est1, alpha-Est9, alphaCOP,
alphaTub84B, Alr, Amacr, AMPdeam, Amph, AMPKalpha, Amun, amx, ana1, Ank, anne, anox, Anp, Anp32a, Antp, AnxB10, AnxB11, AnxB9, aop, AOX3, AP-1-2beta, AP-1sigma, AP-1sigma-RA, Apc, aph-1,
Apl, Aplip1, apolpp, app, Appl, Aps, apt, apt-RB, Apt1, aqz, Arc1, Arc42, Arf1, ArfGAP1, Arfrp1, Argk2, ari-1, Arl1, Arl4, arm, Arp5, Arp6, Arp8, Arpc2, Ars2,
Art4, Art8, Arts, aru, aru-RA, Asap, Asator, ash1, ash2, Ask1, AsnRS-m, AspRS, asrij, ast, AstC, Asx, Atac1, Ate1, Atet, Atf-2, Atf3, Atg13, Atg14, Atg17, Atg2,
Atg3, Atg4b, Atg6, Atg8a, Atox1, ATP8A, Atpalpha, ATPCL, ATPsynbeta, ATPsynC, ATPsynD, ATPsynF, ATPsyngamma, AttD, Atx2, Atxn7, aus, Axs, Axs-RB, az2, B4, bab2, babo, bai, Baldspot,
Bap60, bark, barr, baz, bbc, bbc-RB, bbg, bbg-RC, bbx, Bcat, bcd, BcDNA.GH02439, BcDNA.GH03108, BcDNA.GH05095, BcDNA.GH06717, BcDNA.GH07466, BcDNA.GH08385, BcDNA.GH08789, BcDNA.GH09358, BcDNA.LD22679, bdg, Bdp1, bdwf, be, beag,
beat-Ia, beat-Ia-RA, Bem46, ben, Bet1, Bet3, beta'COP, beta-PheRS, beta4GalNAcTA, betaGlu, betaTub56D, betaTub60D, bi, bic, Bicra, Bin1, bin3, bip1, bip2-RA, Blos2, Blos4, blot, blot-RB, blot-RC, blow,
blow-RA, blow-RB, blp, blw, bmm, BNIP3, bnl, BOD1, bol, bon, BORCS7, borr, botv, bowl, Br140, brat, Brca2, Brd8, Bre1, Brf, brk, brm, Brms1, Bro, Brr2,
bru-2-RE, bru2, brv3, brwl, bs, bsf, Bsg, BTBD9, BthD, Btk, btn, btn-RA, Btnd, Bub1, BubR1, Buffy, bug, Bug22, BuGZ, bun, Bx, Bx42, bys, c, c11.1,
c12.1, c12.2, C15, cact, cad, Cad87A, Cad96Ca, Caf1-105, Caf1-105-RA, Caf1-180, Caf1-180-RB, Caf1-55, CAHbeta, CalpC, Calr, caly, Cam, CaMKII, cana, CAP, Cap-G, capu, car, cathD, cbc,
Golgin97, cbt, Ccdc56, Ccdc58, Ccm3, CCT8, Ccz1, CD98hc, Cdc16, cdc16-RA, Cdc27, Cdc37, cdi, cdi-RA, Cdk12, Cdk2, Cdk4, ced-6, Cep97, Cerk, cert, Cfp1, Cftr, cg, cg-RF,
CG10026, CG10165, CG10194, CG10232, CG1024, CG10249-RJ, CG10260-RB, CG10286, CG10332, CG10337, CG10340, CG10355, CG10375, CG10413, CG10431, CG10431-RA, CG10433, CG10435, CG10444, CG10445, CG10462, CG10470, CG10509, CG10512, CG10512-RA,
CG10516, CG10543, CG10543-RC, CG10555, CG10565, CG10581, CG10600, CG10602, CG10631, CG10727, CG10731, CG10731-RA, CG1074, CG10747, CG10809, CG10874, CG10874-RB, CG10898, CG10903, CG10904, CG1092, CG10948, CG10948-RB, CG10949, CG10959,
CG10962, CG11034, CG11044, CG11071-RA, CG11076, CG11109, CG11127, CG11151, CG11180, CG11180-RA, CG11352-RD, CG11360, CG11362, CG11367, CG11409, CG1142, CG11444, CG11456, CG11563, CG11590, CG11601, CG11608, CG11608-RA, CG11617, CG11655,
CG11658, CG11699, CG11700, CG1172, CG11737, CG11756, CG11777, CG11777-RA, CG11788, CG11791, CG11825, CG11857, CG11873-RA, CG11882, CG11885, CG11935, CG11961, CG11963-RB, CG11964, CG11970, CG11980, CG11983, CG12010, CG12010-RB, CG12012,
CG12012-RA, CG12014-RA, CG12024, CG12024-RB, CG12054, CG12075, CG12093, CG12099, CG12104, CG12106, CG12112, CG12121, CG12134, CG12159, CG12159-RA, CG12177, CG12211, CG12224, CG12224-RA, CG12236, CG12237, CG12290, CG12301, CG12338-RA, CG12398,
CG12398-RA, CG12402, CG12446, CG12541, CG12576, CG12617, CG12617-RA, CG12643, CG12698, CG1271, CG12713, CG12725, CG12728, CG12730, CG12746, CG12768, CG12772-RA, CG12783, CG12849, CG12851, CG12863, CG12863-RA, CG12868, CG12896, CG12935,
CG12950-RA, CG12974, CG12986, CG13004, CG13004-RA, CG13087-RA, CG13088, CG13088-RA, CG13117, CG13192, CG13220, CG13248, CG13252, CG13319, CG13326, CG13334, CG13339, CG13339-RA, CG13384, CG13384-RF, CG13414, CG1344, CG13484, CG13506, CG13551,
CG13585, CG13599, CG1360, CG13603, CG13623, CG13631, CG13654, CG13667, CG13667-RB, CG13689, CG13692, CG13707, CG13748, CG13762-RB, CG13770, CG13800-RA, CG13850, CG13886, CG13893, CG13896, CG13907, CG13917, CG13919, CG13949, CG13970,
CG13970-RA, CG13982, CG13994, CG14053, CG14053-RA, CG14074, CG14085, CG14103, CG14130, CG14135, CG14160, CG14207, CG14207-RA, CG14232, CG14235-RA, CG14244, CG14252, CG14309, CG14322, CG14341, CG14353-RA, CG1440, CG14414, CG14434, CG14435,
CG14450, CG14450-RA, CG14464, CG14481, CG14502, CG14561, CG14605, CG14609, CG14629, CG14641, CG14645, CG14647, CG14650, CG14656-RA, CG14657, CG14671, CG1468, CG14688-RB, CG14711, CG14712, CG14755-RA, CG14762, CG14762-RA, CG14764, CG14764-RA,
CG14764-RB, CG14795, CG14796-RA, CG14805, CG14814-RA, CG14817, CG14860, CG14903, CG1492, CG14929-RA, CG14965, CG14968, CG14969, CG14971, CG14985, CG14985-RB, CG14995, CG14995-RC, CG14995-RD, CG15025, CG15073, CG15082, CG15083, CG15097, CG15098,
CG15107, CG15117, CG15117-RC, CG15118, CG15120, CG15120-RA, CG15133, CG15211, CG15213, CG15233, CG15233-RA, CG15390, CG15404, CG15404-RA, CG15435, CG15443, CG15445, CG15456, CG15456-RA, CG15517, CG15528, CG15533, CG15533-RA, CG15561, CG15675,
CG1571, CG15715, CG15717, CG15771, CG15784, CG15877, CG15881-RA, CG15922, CG15930, CG1602, CG1607, CG1628, CG1637, CG16700, CG16711, CG16721, CG16751, CG1677, CG16787, CG16804, CG16820, CG16833-RB, CG16888, CG16903, CG16908-RA,
CG16918, CG16936-RA, CG16972, CG16989, CG17019, CG17068, CG17110, CG17127, CG17127-RA, CG17186, CG17207, CG17209-RC, CG17224, CG17233, CG17249, CG17261, CG17261-RA, CG17264, CG17266, CG17337-RA, CG1737, CG17370-RC, CG17490, CG17493, CG17494-RB,
CG17544, CG17562, CG17570, CG17574, CG17597, CG17600, CG17625, CG1764, CG17646, CG17646-RA, CG17652, CG17660, CG17681, CG17681-RA, CG17689-RA, CG17735-RB, CG17746, CG17754, CG17754-RA, CG17768, CG17776, CG17778, CG17834, CG17838-RE, CG17838-RF,
CG17841, CG17855, CG17928, CG18004, CG18004-RA, CG18065-RA, CG18081, CG1809, CG18094, CG18135, CG18135-RA, CG18135-RC, CG18135-RD, CG18170, CG18262, CG18324, CG1835, CG18418, CG18418-RA, CG18528, CG18547, CG18659, CG18659-RA, CG18731, CG18731-RA,
CG18766, CG18815-RA, CG1910, CG1927, CG1943, CG1951, CG1998, CG2003, CG2006, CG2017, CG2065, CG2082, CG2159, CG2211, CG2218, CG2225, CG2246, CG2310, CG2321, CG2685, CG2694, CG2698, CG2701, CG2765, CG2790,
CG2852, CG2865, CG2887, CG2906, CG2921, CG2924, CG2930, CG2972, CG2993, CG30001, CG30020, CG30051-RC, CG30059, CG3009, CG30096, CG30099, CG30105, CG30279, CG30324, CG30346, CG30349, CG3036, CG30377, CG30377-RA, CG30379,
CG30380, CG30392, CG30392-RA, CG3040, CG30414-RA, CG3045, CG3065, CG3071, CG3085, CG3104, CG31064, CG31064-RE, CG31098, CG31100, CG31123, CG31125, CG31126, CG31126-RA, CG31141, CG31149-RA, CG31156, CG31174, CG31188, CG31211, CG31220-RA,
CG31232, CG31279, CG31279-RB, CG31287, CG31287-RA, CG31337, CG31367-RA, CG31407, CG31410-RB, CG31441, CG31493, CG31522, CG31522-RD, CG3163, CG31637, CG3164, CG3165, CG3168, CG31710, CG31729, CG31735, CG31751, CG31759, CG31759-RC, CG3176,
CG31763-RA, CG31789, CG31798, CG31800, CG31807, CG31886, CG31998, CG31998-RA, CG32016-RC, CG32017, CG32022, CG32039-RA, CG32069, CG32095, CG32104, CG32104-RB, CG32107, CG32107-RA, CG32133-RA, CG32158-RE, CG32164-RA, CG32176, CG32182, CG32182-RA, CG32194,
CG32196, CG32198, CG32198-RB, CG32221, CG32264, CG32264-RB, CG32264-RE, CG32264-RF, CG32301, CG32301-RC, CG32306-RD, CG32313, CG32316, CG32365, CG32369, CG32409, CG32425, CG32473, CG32473-RA, CG32473-RB, CG32473-RC, CG32512, CG32521-RA, CG3253, CG32547,
CG32549-RA, CG32554, CG32573, CG32573-RA, CG32626-RD, CG32679, CG32679-RA, CG32685-RC, CG32717-RA, CG32767, CG32767-RB, CG3277, CG32772, CG32782-RC, CG32813, CG32813-RC, CG32813-RD, CG32813-RE, CG32817, CG32817-RA, CG32920, CG32955, CG33062, CG3309, CG33116,
CG33155, CG33170, CG33170-RA, CG33177, CG33199, CG33203, CG33232-RA, CG33256-RA, CG33272, CG33453, CG33465, CG33465-RB, CG33474, CG33474-RA, CG33494, CG33542-RA, CG3356, CG3358, CG33635, CG33635-RA, CG33647, CG33679, CG33679-RA, CG3368, CG33691-RB,
CG33695, CG33714-RA, CG33791, CG33791-RB, CG3386, CG33932, CG33941, CG3397, CG33977-RA, CG34005, CG34005-RA, CG34005-RB, CG34015, CG34021, CG34021-RA, CG34039-RA, CG3407, CG34126, CG34126-RB, CG34133, CG34164, CG34174, CG34193, CG3420, CG34228,
CG34229, CG34293, CG34299, CG34308, CG34330, CG34330-RA, CG34345, CG34346-RD, CG34348, CG34353, CG34359-RC, CG3436, CG34370, CG34386, CG34408, CG34415-RC, CG34417, CG3548, CG3552, CG3594, CG3597, CG3609, CG3610, CG3618, CG3626,
CG3651, CG3698, CG3704, CG3735, CG3764, CG3788, CG3808, CG3823, CG3829, CG3847, CG3860, CG3862, CG3907, CG3918, CG3919, CG3961, CG40006, CG4022, CG4036, CG4041, CG40451-RA, CG4049, CG4074, CG4098, CG41099,
CG41128, CG4119, CG41623-RA, CG4174, CG4186, CG4199, CG4210, CG42232, CG42238, CG42238-RA, CG42245-RA, CG42258, CG42260, CG42260-RA, CG42268, CG42307, CG42321-RH, CG42324, CG42331, CG42336, CG42340, CG42354, CG42360, CG42361, CG42361-RA,
CG42363-RA, CG42379, CG4238, CG42380, CG42381, CG42388-RF, CG42389-RG, CG42512, CG42514, CG42516, CG42550-RA, CG42558, CG42613, CG42663, CG42663-RB, CG4267, CG42671, CG42676, CG42680, CG42694, CG42699, CG42714, CG42724, CG42747, CG42775-RA,
CG42788, CG42806-RB, CG4281, CG42819, CG42819-RA, CG4282, CG42832, CG4291, CG4293, CG43062-RA, CG43072-RA, CG43074, CG43074-RA, CG43124, CG43124-RA, CG4318, CG43191, CG43229, CG43248, CG43293, CG4332, CG43736, CG43796, CG43844, CG44040,
CG4424, CG44242, CG44245, CG4440, CG4446, CG4496, CG45085, CG45087, CG45089, CG45092, CG45218, CG4537, CG45428, CG4553, CG4558, CG4565, CG4592, CG4598, CG4611, CG4612, CG4619, CG46280, CG46281, CG4630, CG46306,
CG46309, CG46310, CG46311, CG46314, CG46339, CG46385, CG4645, CG46491, CG4658, CG4676, CG4678, CG4707, CG4730, CG4733, CG4789, CG4822, CG4831, CG4853, CG4854, CG4896, CG4927, CG4949, CG4970, CG4972, CG4975,
CG4984, CG4991, CG4995, CG5003, CG5004, CG5039, CG5080, CG5087, CG5114, CG5180, CG5191, CG5196, CG5254, CG5273, CG5290, CG5323, CG5327, CG5381, CG5439, CG5455, CG5478, CG5510, CG5535, CG5541, CG5555,
CG5611, CG5653, CG5664, CG5674, CG5676, CG5707, CG5746, CG5767, CG5823, CG5846, CG5877, CG5885, CG5888, CG5934, CG5953, CG5958, CG5986, CG5989, CG6001, CG6023, CG6040, CG6094, CG6106, CG6126, CG6163,
CG6195, CG6204, CG6236, CG6254, CG6276, CG6282, CG6287, CG6299, CG6301, CG6310, CG6321, CG6324, CG6329, CG6418, CG6420, CG6424, CG6428, CG6454, CG6465, CG6482, CG6511, CG6565, CG6654, CG6656, CG6664,
CG6695, CG6700, CG6707, CG6726, CG6761, CG6766, CG6769, CG6788, CG6791, CG6805, CG6833, CG6885, CG6891, CG6908, CG6923, CG6928, CG6983, CG7006, CG7071, CG7099, CG7120, CG7130, CG7139, CG7148, CG7149,
CG7156, CG7166, CG7168, CG7182, CG7183, CG7208, CG7220, CG7227, CG7246, CG7255, CG7369, CG7379, CG7386, CG7458, CG7460, CG7509, CG7523, CG7530, CG7565, CG7600, CG7656, CG7668, CG7692, CG7707, CG7728,
CG7730, CG7744, CG7785, CG7789, CG7791, CG7806, CG7810, CG7824, CG7866, CG7871, CG7878, CG7881, CG7900, CG7920, CG7963, CG7974, CG7987, CG8004, CG8010, CG8026, CG8034, CG8036, CG8051, CG8066, CG8079,
CG8097, CG8112, CG8149, CG8155, CG8159, CG8173, CG8176, CG8187, CG8204, CG8229, CG8249, CG8298, CG8314, CG8319, CG8326, CG8366, CG8389, CG8419, CG8435, CG8441, CG8446, CG8446-RE, CG8460, CG8468, CG8490,
CG8531, CG8547, CG8568, CG8569, CG8613, CG8620, CG8668, CG8675, CG8679, CG8728, CG8765, CG8777, CG8810, CG8818, CG8837, CG8839, CG8841, CG8861, CG8892, CG8924, CG8927, CG8929, CG8950, CG9030, CG9098,
CG9114, CG9143, CG9184, CG9205, CG9215, CG9216, CG9300, CG9302, CG9304, CG9331, CG9344, CG9346, CG9360, CG9380, CG9391, CG9427, CG9480, CG9536, CG9547, CG9577, CG9626, CG9636, CG9641, CG9643, CG9646,
CG9663, CG9674, CG9743, CG9837, CG9890, CG9902, CG9915, CG9920, CG9921, CG9986, chas, Chd1, Chd3, CheB93b, CheB93b-RA, cher, CHES-1-like, CHES-1-like-RA, CHES-1-like-RB, chic, chif, chinmo, chk, CHKov1, CHMP2B,
chn, chrb, Chro, Chsy, Cht11, ci, CIA30, cid, cindr, Cipc, Cisd2, ck, CkIalpha, CkIIbeta, Cks30A, Clamp, Claspin, Clc, ClC-b, ClC-c, CLIP-190, Clp, clu, cmet, cN-IIIB,
Cnb, cnc, Cndp2, cnk, cnn, Cnot4, Cnx99A, Coa8, Cog2, Cog7, Col4a1, cold, colt, Con, cona, Cont, Coq10, Coq2, Coq6, Corin, corn, Cortactin, corto, cos, COX5A,
COX6B, COX7AL, COX7AL2, COX7C, Cph, cpo, Cpr, Cpr47Ee, Cpsf160, Cpsf5, cpx, CR14117, crc, CrebA, CrebB, Creld, Crk, crol, crp, Crtc, Csk, CSN3, CSN5, CSN6, CstF50,
csul, csw, ct, CtBP, Cth, ctp, Ctr1A, Ctr1A-RA, ctrip, CtsB, cu, Cubn2, Cul1, Cul5, Cul6, cv-d, cwo, CycA, CycB, CycD, CycE, Cyfip, Cyp1, cyp33, Cyp4e2,
Cyp6a2, Cyp6d4, Cyp6v1, Cyt-b5-r, Cyt-c-p, D19A, D19B, D2hgdh, DAAM, Daao1, dac, Dad1, daed, dah, dally, dap, Dap160, dati, Datp, daw, dbo, Dbp21E2, dbr, Dci, dco,
Dcp-1, DCP1, Dcps, DCTN4-p62, defl, del, Der-2, Dera, Desat1, Dfd, Dgkepsilon, Dgp-1, Dh44, Dh44-R2, Dhc36C, dhd, Dhdds, Dhfr, Dhit, Dhx15, Diap1, Diap2, Dic1, Diedel, Dif,
dikar, Dip-B, DIP-epsilon, DIP1, DIP1-RB, DIP2, Dis3, Dis3-RA, disco, disco-r, Dlc90F, Dlg5, Dlic, Dll, dlp, Dmel\CG30456, dmGlut, dmpd, dmrt93B, dmt, Dnaaf5, DNAlig1, dnc, dnk, dnr1,
Doa, dock, dod, Dolk, dome, Dp1, DPCoAC, Dph2, Dph4, Dpit47, Dpm3, dpp, DppIII, dpr14, dpr2, Dpy-30L1, Dr, Drat, dre4, Drice, drk, drn, dro6-RA, Drsl6, Dscam1,
Dsor1, Dsp1, dsx, Duba, DUBAI, Dus1, Dus3, dUTPase, dve, dwg, dx, Dyrk2, Dyro, Dys, Dysb, E(spl)m3-HLH, E(spl)mbeta-HLH, e(y)2, E3, E5, ea, Eaf, Eaf6, eag, ear,
eas, eater, ebd2, ec, Echs1, eco, EcR, Ect3, Edc3, EDTP, eEF1alpha1, eEFSec, Efa6, eff, Efr, Egfr, egg, Eglp1, Eglp4, Eh, eIF2alpha, eIF2Bbeta, eIF2Bdelta, eIF2Bepsilon, eIF3a,
eIF3f1, eIF3h, eIF4E1, eIF4E6, eIF4H1, eIF6, Eip63E, Eip74EF, Eip75B, elav, elB, elg1, EloC, Elp2, Elp3, ema, EMC2B, EMC3, EMC4, EMC6, emp, ems, en, ena, EndoGI,
endos, enok, enok-RA, Ent1, Ent2, Ephrin, Ercc1, eRF1, eRF3, erm, Ero1L, ERp60, esc, Esyt2, Etf-QO, Etfb, Etl1, Ets21C, ex, Exn, Exo70, Exo84, exo84-RA, ey, eyg,
eyg-RA, fabp, Faf2, fal, Fam92, Fancd2, FANCI, Fancl, Fancm, fas, fas-RA, Fas3, FASN1, Fatp3, fax, fbl, fbp, Fbxo42, FeCH, feo, Fer1HCH, Fer1HCH-RB, Fer2LCH, Fib, fidipidine,
Fili, Fili-RC, Fit1, Fit2, Fitm, fiz, Fkbp12, Fkbp14, Fkbp39, Fkbp59, fl(2)d, Flacc, fliI, flw, Fmo-2, Fnta, fog, fok, for, foxo, fray, frc, FRG1, frj, Frl,
frtz, fru, fry, fs(1)h, fs(1)K10, fs(1)N, fs(1)Yb, ftz-f1, Fur2, fws, fz, fz2, fzo, g, galectin, galectin-RA, Galphai, Galphao, gammaTub23C, gammaTub37C, GAPcenA, Gapdh2, garz, gas, GatA,
GATAd, GatC, gb, Gbeta13F, Gbeta5, Gbeta76C, Gbs-70E, Gbs-76A, gce, gce-RA, GckIII, Gclm, Gcna, GCS1, GCS2alpha, Gdap2, Gef26-RC, GEFmeso, gek, gem, geminin, Gen, Gfat2, Gga, gh06087,
GILT1, gish, Git, Gk2, GLaz, GLaz-RA, GlcAT-S, GlcT, glo, Glo1, GLS, GluProRS, Glut4EF, Glycogenin-RB, GM130, Gmap, Gmer, GNBP1, GNBP2, Gnf1, Gnmt, Gnptab, goe, gol, Golgin245,
Gp150, Gp150-RC, Gp210, Gp93, Gpat4, Gpdh1, Gpi1-RA, Gpo1, Gprk1, Gr5a, Gr94a, Gr97a, grau, grh, Grip128, Grip71, Grip84, Grip91, grk, GrlHz, grn, gro, grp, Grp170, grsm,
Grx3, gs, Gs1, Gs1l, Gs2, GstD1, GstD3, GstD5, GstD9, GstD9-RA, GstE1, GstE10, GstE12, GstE3, GstE6, GstE7, GstE8, GstT1, GstT3, GstT4, Gtpx, Gug, gw, Gyc76C, Gyg,
H15, Hacd2, Had2, ham, hang, Haspin, Hcf, HDAC6, HDAC6-RB, heca, hdm, Hel89B, HemK1, HemK2, her, HERC2, Herc4, Hers, Hex-A, Hexo2, hfp, Hgsnat, Hibch, HINT1, Hip1,
Hira, His3, His3.3A, His3.3B, His4:CG31611, HisT, HLH4C, Hmgcl, HmgD, HmgZ, Hml, Hnf4, Ho, hoip, Hou, HP1b, HP1D3csd, Hph, hpo, hppy, Hr3, Hr96, Hrd3, hrg, hrm,
Hs2st, Hsc20, Hsc70-4, Hsepi, Hsl, Hsp23, Hsp60A, Hsp67Bc, Hsp70Ba, Hsp83, HSPC300, hth, htk, HtrA2, Hus1-like, Hydr1, icln, ida, ida-RA, idc, Ide, Idgf2, Idgf3, Idgf6, Idh,
Idh-RC, Idh3a, Ids, IFT43, ihog, Ilk, IM18, imd, Iml1, Imp, ImpE3, ImpL2, inc, Incenp, Indy, Ing5, Ino80, Inos, INPP5E, InR, IntS11, IntS14, IntS3, IntS6, Invadolysin,
Inx5, IP3K1, IP3K1-RA, IP3K2, Ipk2, Ipp, Ir-RC, Ir48c, Ir60b, Ir60e, Irk1, Irp-1A, isoQC, Iswi, Itgbn, ITP, itpl1, itpl2, jagn, janA, janB, Jasper, jet, jet-RA, Jhbp4,
Jhe2, Jheh1, Jheh2, JhI-21, JhI-26, jigr1, JIL-1, jim, jing, JMJD6, jog-RB, Jon65Ai, Jra, JTBR, jumu, jvl, Kank, Kap3, kat80, kay, kcc, Kcmf1, Kdm2, Kdm3, kdn,
Keap1, kek1, kek1-RA, kel, Kif3C, kirre, kirre-RA, klar, Klp10A, Klp98A, klu, Kmn2, kn, koko, koko-RF, Kots, Kpc2, kra, kraken, kri, krimp, krz, kst, kug, kuk,
kuk-RB, Kul, kuz, kz, L, l(1)G0469, l(2)05714, l(2)05714-RB, l(2)34Fd, l(2)37Cb, l(2)37Cd, l(2)dtl, l(2)k01209, l(2)k04810, l(2)k09913, l(2)k14505, l(2)not2, l(3)04053, l(3)05822, l(3)07882, l(3)72Dp, l(3)80Fg, l(3)82Fd-RB, l(3)82Fd-RG, l(3)82Fd-RJ,
l(3)82Fd-RM, l(3)82Fd-RN, l(3)82Fd-RQ, l(3)87Df, l(3)L1231, l(3)mbt, l(3)psg2, L2HGDH, La2, Lac, lace, lama, LamC, LanA, LanB2, lap, larp, Larp7, lawc, lbe, LBR, Lcp9, lds, lectin-22C, lectin-24Db,
lectin-28C, Letm1, lgs, lilli, Lim1, lin, lin-52, Lipt1, Lk6, Lkb1, LKRSDH, Lmpt, Lnk, lobo, loco, lok, lola, lolal, Lpin, Lrch, Lrp4, Lsd-1, Lsd-2, LSm-4, Lsm10,
Lsm10-RA, Lsm11, LSm7, Ltn1, lute, lva, LysX, mab-21, mad2, Madm, magu, mahj, mam, mamo, mamo-RC, MAPk-Ak2, Marc, Marf1, mars, Mat1, mats, Mau2, mbc, mbc-RA, mbl,
Mbs, Mbs-RA, mbt, Mcm2, Mcm7, Mco4, Mcr, Mct1, Mctp, MCTS1, Mdh2, Mec2, MED14, MED16, MED18, MED19, MED20, MED21, MED23, MED26, MED28, MED30, MED4, MED8, Mef2,
mEFTs, mEFTu1, mei-38, mei-S332, mei-W68, meigo, Mekk1, Meltrin, Membrin, Men, MEP-1, Mes2, MESK2, meso18E, MESR3, MESR4, MESR4-RB, MESR6, Mettl14, Mettl3, mew, mfas, mfas-RG, mfas-RJ, mfas-RK,
mfas-RO, Mfe2, mfrn, MFS10, MFS14, MFS15, MFS18, MFS3, Mgat1, Mgat3, Mgstl, Mgstl-RA, mh, Mi-2, mib2, mid, mIF2, Miga, milt, mino, Mio-RE, mip120, miple2, Miro, mirr,
Mitofilin, mkg-p, Mkk4, MKP-4, Mkp3, mld, mld-RA, Mmp1, Mmp1-RC, Mmp1-RD, mnb, Mnr, Mnt, Mo25, Mob2, Moca-cyp, Mocs1, mod, Moe, mof, mol, Mondo, mor, morgue, Mov10,
MP1, Mpc1, Mpcp2, Mpi, Mppe, Mps1, mRF1, MRG15, Mrgn1, mri, mrj, mrn, MRP, mRpL1, mRpL11, mRpL13, mRpL16, mRpL30, mRpL33, mRpL35, mRpL4, mRpL41, mRpL44, mRpL45, mRpL47,
mRpL48, mRpL53, mRpL55, mRpS14, mRpS16, mRpS22, mRpS28, mRpS29, mRpS30, mRRF2, mrt, mrva, msi, msi-RB, msl-2, Msp300, Mst36Fa, Mst36Fa-RA, Mtap, mtd, mtgo, mthl1, mthl3, mthl5, Mtl,
MtnD, MtnE, Mtpalpha, mtSSB, mtTFB1, mtTFB2, mu2, Mur11Da, Mur2B, mura, mura-RC, mus101, mus101-RA, mus312, mus81, mute, Muted, Mvd, mxc, mxc-RA, Myc, myd, Myd88, myo, Myo28B1,
Myo31DF, Myo61F, mys, N, Naa15-16, Naa20A, Naa30A, Naa40, Naa60, Naam, nAChRalpha6, NaCP60E, Nadk1a, Nadk2, Nagk, Naglu, Nak, Nap1, NaPi-III, Naprt, NAT1, Naus, nbs, NC2alpha, NC2alpha-RA,
Nct, ND-15, ND-18, ND-20, ND-23, ND-49, ND-51, ND-AGGG, ND-B14.5A, ND-B22, ND-B8, ND-MLRQ, ND-MNLL, Ndc80, NdufV3, Neb-cGP, nebu, Nedd4, nej, Nelf-A, Nemp, nemy, Nepl4, Nepl8, nero,
nesd, NetA, Nf-YA, Nf-YB, Nf-YC, Nf1, NFAT, Nhe3, NijB, Nin, NiPp1, NK7.1, NLaz, nmd, Nmd3, Nmda1, nmdyn-D7, Nnk, Nnp-1, noc, nod, Non2, Nop17l, Nop56, Nopp140,
norpA, Nost, Not1, Not1-RE, Npc1a, Npc2b, Npc2e, Nprl3, Nrt, nrv1, nrv2, Ns2, Ns3, Ns4, NSD, nsl1, Nt5b, Nt5c, Ntan1, Ntf-2r, Ntmt, NTPase, NtR, NtR-RA, nub,
nudC, nudE, nuf, nuf-RB, Nuf2, Nufip, Nufip-RA, Nup205, Nup358, Nup50, Nup54, Nup98-96, nxf4, Nxt1, Oatp74D, Obp56b, oc, Ocrl, Oda, Odj, Oga, Ogdh, Ogg1, ogre, olf186-M,
olf413, Oli, opa, Opbp, Or88a, Or9a, Orai, orb, orb-RA, orb-RD, Orc1, Orc2, Orc4, Orc6, Orcokinin, ORF1, orion, Oseg1, osi, Osi2, Ostgamma, osy, out, ovo, ox,
OXA1L, oys, p, p115, p120ctn, p120ctn-RA, p190, p53, P5cr, P5cr-2, Pabp2, Paf-AHalpha, Paics, pain, Pak, Pal1, pall, pan, PAN2, PAN3, papi, PAPLA1, Papss, Papss-RD, Papst2,
par-1, Paris, parvin, pasi2, Pask, Patj, Patr-1, Patsas, Pax, Pax-RF, Pbp45, Pbp49, Pbp95, Pc, PCB, Pcd, pcm, PCNA, Pcyt1, Pde8, Pde9, pdgy, Pdk1, pdm3, Pdp1,
pds5, Pdxk, PDZ-GEF, peb, Pef, Pepck, pes, Pex10, Pex11c, Pex12, Pex23, Pex5, Pez, Pez-RA, Pfas, Pfrx, Pfrx-RA, Pgam5, Pgant9, PGAP2, PGAP3, Pgi, Pglym78, Pgm1, PGRP-LA,
PGRP-LE, PGRP-LF, PGRP-SA, ph-d, ph-d-RB, ph-p, Phae1, PheRS-m, Phf7, phol, Phyhd1, Pi4KIIalpha, Pi4KIIalpha-RB, Pi4KIIIalpha, PICK1, pico, Picot, PIG-G, PIG-K, PIG-M, PIG-P, PIG-Q, PIG-V, PIG-Wa, PIG-Wb,
pigeon, pigs, Pih1D1, Pink1, Pino, PIP4K, pippin, Pisd, pit, pk, Pk92B-RC, Pka-C1, Pka-R1, pkaap, Pkc98E, Pld, Pldn, PlexB, pll, Plp, plx, PMCA, PNKP, Pnn, pnr,
pnt, pnut, PNUTS, Poc1, PolA2, PolG1, PolG2, polo, Polr1D, Polr1F, Polr2A, Polr2B, Polr2C, Polr2E, Polr2F, Polr2I, Polr2L, Polr3A, Pomp, pont, porin, POSH, Poxm, Pp1alpha-96A, PP2A-B'-RC,
PP2A-B'-RK, PP2C, Ppa, PPO3, PPP1R15, PPP4R2r, Ppt1, Ppt2, PpV, prage, PRAS40, pre-mod(mdg4)-AA, pre-mod(mdg4)-AB, pre-mod(mdg4)-AD, pre-mod(mdg4)-AE, pre-mod(mdg4)-C, pre-mod(mdg4)-E, pre-mod(mdg4)-N, pre-mod(mdg4)-O, pre-mod(mdg4)-U, pre-mod(mdg4)-V, pre-mod(mdg4)-W, pre-mod(mdg4)-X, pre-mod(mdg4)-Y, Prip,
PRL-1, prod, Prosalpha4, Prosalpha6, Prosap, Prosbeta1, Prosbeta6, Prp16, Prp3, Prx2, Prx4, Prx5, Prx6b, Prx6c, ps, ps-RK, Psa, Psa-RA, Psa-RC, Psf1, Psf2, Psf3, psq, ptc, Pten,
pths, Ptip, PTP-ER, Ptpmeg2, PTPMT1, puc, puf, pum, puml, Pur-alpha, Pus1, Pus10, Pvf1, Pvf2, px, px-RC, PXo, Pym, pyr, Pyroxd1, pzg, QIL1, qkr58E-1, qkr58E-2, qm,
Qsox1, r, r-l, Rab14, Rab23, Rab26, Rab27, Rab30, Rab35, Rab5, Rab6, Rab7, Rab8, Rab8-RA, Rabex-5, RabGGTa, Rac2, rad50, Raf, RagA-B, Rala, Ranbp16, RanBP3, RanGAP, Rap1,
Rap2l, ras, Ras64B, Ras85D, RasGAP1, raskol, rasp, Rat1, Ravus, raw, Rbbp5, Rbp2-RB, Rbp9, Rbpn-5, Rbsn-5, Rdh1, rdog, rdx, Reck, RecQ5, RecQ5-RB, ReepB, REG, Reg-2, regucalcin,
regucalcin-RD, retm, retn, Rev1, Rexo5, RfC3, RfC4, Rfx, Rfx-RA, Rgk1, Rgl, rgn, Rh4, Rh5, rhi, rho-7, Rho1, RhoBTB, RhoGAP100F, RhoGAP16F, RhoGAP18B, RhoGAP18B-RD, RhoGAP1A, RhoGAP54D, RhoGAP71E,
RhoGAP93B, Rift, Rilpl, Rlb1, Rlip, Rme-8, Rme-8-RA, RNaseX25, Rnb, Rnf11, Rnp4F, RnpS1, RnrL, ro, robo-RB, robo1, robo2, Roc1a, Roc2, roh, rols, Rop, rost, Rox8, RPA1,
RPA2, Rph, RpL13, RpL15-RB, RpL18A, RpL22, RpL23A, RpL27A, RpL3, RpL30, RpL34a, RpL39, RpL41, RpL5, RpL7-like, RpL7A, RpLP0, RpLP0-like, RpLP2, Rpn1, Rpn10, Rpn8, Rpp20, Rpp25, Rpp30,
RpS10a, RpS10b, RpS11, RpS14a, RpS14b, RpS15, RpS15Ab, RpS2, RpS21, RpS24, RpS29, RpS3A, RpS4, RpS6, RpS7, RpS9, Rpt2, Rpt5, Rrp1, Rrp42, Rrp5, Rsph1, RtcB, rtet, Rtf1,
Rtnl1, Rtnl1-RD, rtv, Rubicon, run, rush, rut, rux, S, S6k, S6KL, SA2, Sac1, Saf6, Saf6-RA, SAK, salm, sals, Sam-S, SamDC, Samuel, Sans, Sap-r, Sap47, Sara,
Sarm, Sas10, sav, sax, sax-RA, sax-RB, sbb, Sbds, Sbf, sbr, Sc2, Sc2-RA, SC35, SC35-RB, scaf6, SCaMC, SCCRO3, SCCRO4, sced, scf, Scm, scny, ScpX, Scr, scra,
Scsalpha2, ScsbetaA, sd, sda, SdhBL, SdhD, sds22, sdt, sdt-RB, sea, Sec10, Sec15, Sec24CD, Sec61alpha, Sec61beta, Sec61gamma, Sec71, Secp43, Seipin, sel, SelR, Sema1b, senju, Sep4-RG, Septin1,
Septin4, Serinc, sesB, Sesn, Set1, Set2, Set8, SF1, SF1-RA, Sf3a2, Sf3b3, Sfmbt, Sfp26Ad, Sfxn2, sgg, sgll, Sgs3, Sgt1, Sh3beta, SH3PX1, shep, shf, shn, shn-RC, shot,
shps, Shrm, shu, sicily, sick, side-VII, Sin3A, sina, sip3, Sirt4, Sirt6, Sirup, SkpB, skpB-RA, sky, SLC5A11, sli, Slik, slim, Slip1, SLIRP1, SLIRP2, Slmap, slp2, Slu7,
slv, SMC2, SMC6, smg, Smn, smp-30, Sms, Smu1, Smurf, Smyd3, Smyd4-3, Smyd4-4, Smyd5, sna, snama, Snapin, SNF4Agamma, sni, Snr1, snRNP-U1-70K, SNRPG, Snx16, Snx21, Snx27, Snx3,
snz, so, Socs36E, Sod3, solo, Sos, soti, sowah, Sox102F, Sox14, Sox21b, SoxN, Spag1, spas, Spase25, Spc105R, Spc105R-RA, Spc25, spd-2, SpdS, Spf45, spg, spi, spidey, spir,
Spn, spn-D, spn-E, Spn-RA, Spn42Da, Spn42Db, Spn42Dc, Spn42De, Spn55B, Spn88Eb, SPoCk, SPoCk-RC, SppL, Spps, spri, Spt-I, Spt20, spz, Sqor, sqz, Src64B, SREBP, Srg3, srp, Srp19,
Srp54, Srp54k, Srpk79D, SrpRbeta, Srrm234, Sry-alpha, Sry-beta, Sry-delta, Ssadh, Sse, Ssl1, ssp3, SsRbeta, ssx, Start1, stau, stc, ste24a, stg, stil, Stim, Sting, Stip1, stl, stmA,
Stoml2, stops, Strica, Strip, STUB1, stumps, stwl, stx, sty, Su(dx), Su(Tpl), Su(var)2-HP2, Su(var)3-3, Su(var)3-7, Su(z)2, sug, Sugb, Sumo, Svil, Svip, svr, sw, swi2, SWIP, swm,
Sxl, Sym, Syn2, Syn2-RE, syndapin, Synj, Syp, Syx13, Syx16, Syx17, Syx7, T48, tacc, tacc-RA, tacc-RE, Taf1, Taf12, Taf13, TAF1B, TAF1C-like, Taf3, Taf4, Taf6, Taf9, Tailor,
Tak1, Taldo, Tango10, Tango11, Tango14, Tango5, Tango6, tant, tapas, tara, Task6, tay, Tb, Tbc1d15-17, Tbcc, Tbh, Tbp, Tcs5, Tcs6, Tdg, Tdrd3, tef, tefu, tei, Tektin-C,
temp, Ten-a, Ten-m, Tep1, Tep4, TepIV-RA, TER94, Tet, tex, Tfb1, Tfb4, TfIIA-L, TfIIB, TfIIEalpha, TfIIFalpha, TfIIS, Tgi, tgo, THADA, Thd1-RA, Thor, ThrRS, ths, ths-RA, Tim17b,
Tim22, timeout, Tina-1, tinc, Tip60, Tis11, tko, Tlk, tlk-RC, Tm1, Tmem18, Tmem214, Tmep, Tmf, TMS1-RA, tna, tna-RB, Tnpo-SR, Tob, toc, toc-RF, Toll-7, Tollo, Tom70, Top1,
Top2, Top3beta, Topors, TORIP, tos, tou, TP53INP, Tpc1, Tpi, Tpst, Tpt, TRAM, Trax, Trax-RB, trbd, trbl, trc, Tre1, Treh, trem, Tret1-1, Trf, Trf2, Trf4-1, trh,
trio, trio-RA, trio-RE, Trmt6, Trmt61, trol, Trp1, Trp1-RB, Trpgamma, TrpRS, trr, Trs20, Trs31, Trs33, trsn, trx, Trxr1, TrxT, Tsf2, tsh, Tsp39D, Tsp3A, Tsp42Ed, Tsp42Ee, Tsp47F,
Tsp86D, Tsp96F, tsu, Ttc19, Ttc7, Ttd14, Tti1, ttk, TTLL12, TTLL4A, tty, tub, tun, tweek, twit, twr, twz, tyf, tzn, U2A, U2af38, U2af50, Uba1, Uba5, Ubc6,
UbcE2M, Ube3a, Ube4B, Ubi-p63E, Ublcp1, Ubqn, Ubr1, Ubx, Uch, udt, Uev1A, Ufc1, Ufd1, Ugalt, UGP, UGP-RE, Ugt302C1, Ugt316A1, Ugt35A1, Ugt35C1, Ugt49B1, Ugt49C1, Ugt86Dd-RB, Ulp1, unc,
Unc-115a, unc-4, unc-5, Unc-76, unpg, upd2, upd3, Upf1, Upf2, upSET, UQCR-11, ush, usp, Usp10, Usp14, Usp2, Usp30, Usp32, Usp7, Utx, Vamp7, vas, velo, Veneno, vers,
vg, Vha100-2, Vha16-1, Vha36-1, Vha55, Vha68-2, VhaAC45, VhaM9.7-c, VhaPPA1-1, vib, vig, Vinc, vir-1, vkg, vkg-RA, vlc, Vml, Vps16A, Vps2, Vps28, Vps29, Vps35, Vps39, Vps45, Vps53,
vri, Vrp1, Vrp1-RE, vsg, Vsx1, Vsx2, Vti1b, vvl, w, wac, wake, wap, wapl, WASp, waw, Wbp2, wcy, wda, wde, wdn, wdp, Wdr24, Wdr37, Wdr62, Wdr92,
wech, Wee1, wg, wge, whd, wit, wnd, Wnt5, wor, wrd, wuho, wun, wupA, Wwox, X11L, xit, xmas, XRCC1, Xrp1, Xxylt, yata, yem, yin, yki, Ykt6,
YL-1, YME1L, yrt, Ythdc1, Ythdf, yuri, Zaf1, ZAP3, zfh1, zfh2, Zfrp8, Zfrp8-RA, Zip102B, Zip48C, Zip99C, Zir, Ziz, Zmynd8, ZnT41F, ZnT63C, ZnT86D, zpg, Zw, Zwilch, Zyx
